# Olfr75-ps1

Organism: Mus musculus
Source: miEAA, NPInter mature

microRNAs (7):
- mmu-miR-296-5p
- mmu-miR-488-3p
- mmu-miR-154-5p
- mmu-miR-299a-5p
- mmu-miR-493-3p
- mmu-miR-376b-3p
- mmu-miR-670-3p
